Set: substrate-specific channel activity
Species: Homo sapiens
Database: Harmonizome dataset GO Molecular Function Annotations 2015
Description: Catalysis of energy-independent facilitated diffusion, mediated by passage of a specific solute through a transmembrane aqueous pore or channel. Stereospecificity is not exhibited but this transport may be specific for a particular molecular species or class of molecules. (Gene Ontology, GO_0022838)
Link: http://amigo.geneontology.org/amigo/term/GO:0022838
Set type: molecular function

Genes (396):
GRID1, GABRR1, GABRA4, SCN2A, CACNA1B, NALCN, KCNV1, PSEN1, SCNN1A, CACNA1C, HTR3B, KCNH6, CHRNB1, PKD2L2, CACNA1I, GRIN2D, ANO10, TRPV6, VDAC2, KCNK10, GRIN3A, KCNMB3, KCNAB3, SCN9A, P2RX6,
GRIA4, SCN8A, KCNK17, GABRD, ASIC5, GABRA6, AOC1, TRPM6, TRPA1, GABRB1, KCNC3, KCNK5, ANO1, TPTE2, GRIN2B, SLC24A2, KCNMB2, KCNQ5, TRPC7, KCNE2, CACNA2D2, GABRR3, KCNIP1, GLRA3, HTR3C,
KCNE4, KCNJ9, HTR3E, CACNA2D4, P2RX5, TMEM266, GAR1, KCNIP2, CALHM4, AOC3, P2RX1, CNGA1, TTYH2, ASIC1, FKBP1B, TMEM38B, GLRA4, PKD2L1, KCNH5, KCNK4, CACNA1G, CHRNA5, ABCC9, CHRND, ITPR1,
TRPV3, KCNMB1, CHRNA3, KCNJ1, PIEZO1, CLCNKA, KCNJ3, TPTE, PKD1L3, REST, CALHM1, HTR3D, KCNK3, CATSPER1, NOX5, MS4A12, CLCN5, SCNN1G, AQP10, TMEM37, CACNG2, MCU, AQP9, SCNN1D, KCND1,
KCNJ12, CLCN1, ASIC2, SCN3B, TRPV5, AQP4, RASA3, CACNA2D3, KCNK7, AQP3, MIP, SLC17A3, KCNQ4, TPCN1, KCNJ2, CALHM6, ITPR3, KCNS1, ANO5, BEST3, CALHM5, GABRA2, CATSPER3, LOXHD1, CLIC6,
PKD1, SCN5A, CNGB3, FXYD1, ANO9, TRPM5, TRPM2, CYBB, CATSPER4, NCS1, TMEM38A, HCN2, DENND5A, DENND5B, SLC26A8, KCNA10, KCNH8, ANO6, ITGAV, FXYD4, KCNA2, GLRB, GABRB2, GABRG1, TTYH3,
CACNA1D, CACNA1S, KCND2, CLIC2, PDPN, FXYD7, TMEM63C, ITPR2, CHRNA1, KCNA7, KCNU1, GABRE, HCN3, KCNK12, PANX1, KCNK1, BSND, GJD3, CHRNB3, JPH2, KCNK16, GRID2, CLIC4, CACNB2, GABRP,
LRRC8A, HPN, GABRA5, ANO4, KCNE3, CNGB1, KCNG4, NMUR2, SCN10A, AQP1, CACNG8, PIEZO2, CACNA1H, KCNN2, GLRA1, TRPM8, CHRNE, KCNK18, TRPM7, KCNJ14, SLC1A4, GRIK2, KCNMB4, GABRA3, GABRB3,
CLCN7, KCNH1, GRM7, ANO2, CATSPER2, P2RX7, SCN7A, MTMR6, KCNK9, GRIK4, KCNJ11, PKD2, HVCN1, CACNG1, VDAC1, KCNJ13, CLCN6, TRPV2, KCNK13, KCNJ8, CACNG4, SCN11A, TRPM4, KCNA6, SLC26A6,
ANO3, CHRNA10, SCN1A, GAS6, KCNB1, CACFD1, CHRNA4, BEST1, GRIK1, CLCA1, KCNV2, OPRM1, RYR3, P2RX2, KCNB2, CLIC3, KCNF1, KCNT2, KCNA3, GLRA2, ZACN, KCNK15, CLIC5, TRPC3, CNGA3,
KCNS2, P2RX3, KCNJ16, ASIC4, CHRNG, KCNIP3, CACNG7, KCNH7, KCNG2, HTR3A, KCNJ5, KCNH3, KCNJ4, KCNN3, IL1RAPL1, KCNC4, GRIA2, KCNS3, KCNT1, CACNA1F, TMC1, CHRNA6, TTYH1, KCNE1, CHRNB2,
ZP3, HCN1, KCNE5, SLC26A9, KCNA5, KCNG3, GPM6A, GABRG3, TRPV1, GRIN2A, PTK2B, TRPC1, MCOLN1, ASIC3, BEST2, TMC2, CLCC1, AQP7, GRIA3, SCN4A, GRIN1, NOX1, KCNC1, KCNH4, FXYD3,
KCNQ2, CNGA2, CACNB3, KCNG1, CALHM3, GRIA1, SLC26A7, CACNB4, SCNN1B, SLC14A1, CLCN4, CLCNKB, RYR2, AQP5, CACNG3, GABRR2, KCNJ10, APOL1, CFTR, CCT8L2, CACNB1, CLCN2, BEST4, KCNN1, KCNAB2,
PKDREJ, SCN4B, TRPM1, AQP6, HCN4, KCNJ6, RYR1, GABRG2, TRPV4, SCN2B, CALHM2, KCNA4, GRIN2C, SLC4A11, ANO7, KCND3, CLCN3, TRPC4, FXYD2, AQP8, SHROOM2, CHRNA9, GJC1, GRIK3, P2RX4,
KCNH2, KCNQ1, CHRFAM7A, CUL5, CHRNB4, KCNA1, CACNG6, AQP2, CLIC1, PDE2A, KCNK6, TRPC5, CHRNA2, ANO8, TRPM3, TPCN2, TRPC6, CLCA4, KCNN4, GRIK5, GRIN3B, CACNA1E, KCNQ3, SCN1B, KCNMA1,
PKD1L1, GABRA1, KCNJ15, ORAI1, CACNG5, SCN3A, MCUB, VDAC3, KCNK2, KCNC2, FXYD5, CLCA2, JPH3, CACNA1A, STIM2, KCNIP4, ANXA6, KCNAB1, GABRQ, CACNA2D1, CNGA4
